Organism: Caenorhabditis elegans
Source: WormEnrichr library Coexpression Predicted GO Biological Process 2018
Set type: genes predicted for the term from their co-expression with genes already linked to it

Genes (200):
zfp-1, lsy-12, hel-1, mec-8, unc-130, T14G8.3, efn-4, sup-37, mig-14, dgn-1, pqn-80, lhpp-1, eya-1, top-1, pha-4, ced-11, sek-3, cdc-14, C06E1.9, mab-20, gna-1, epc-1, ina-1, flwr-1, cks-1,
rho-1, Y54E10A.10, asd-1, xnp-1, ceh-20, flh-2, mig-2, lsm-3, let-418, cki-1, fox-1, sam-10, unc-84, hcp-6, apb-1, taf-12, uaf-2, ubc-3, fkb-1, nono-1, elof-1, lgl-1, unc-50, ham-2, W09G3.8,
cnd-1, cdc-25.2, vhl-1, hmp-1, puf-9, ceh-13, unc-62, mig-13, cst-1, lin-66, cya-1, lin-26, sec-61.G, lin-40, kin-19, sms-2, cyd-1, sdn-1, ceh-36, F33H2.3, ins-2, swsn-1, exc-4, tlp-1, sup-17,
Y17G7B.18, arx-6, ceh-32, cht-1, scm-1, F54E7.9, madf-2, gldi-4, chd-3, dhcr-7, snr-3, C56E6.2, let-60, lit-1, ceh-27, hrpa-1, mig-15, lnp-1, mog-3, nfyb-1, cdl-1, unc-61, kal-1, cfz-2, let-607,
pptr-1, cwn-2, sox-2, bet-1, Y48A6B.3, alg-2, pola-1, cbp-1, hlh-2, pmk-1, dpy-27, vab-3, lin-32, unc-101, gei-4, ergi-3, hlh-14, hmg-1.1, coh-1, ldb-1, dpy-26, mls-2, tbx-2, cdt-1, sptf-1,
dsh-1, mom-5, egl-27, rnp-2, nhr-25, cav-1, knl-3, sex-1, ham-1, tam-1, wrm-1, ceh-43, lin-37, klp-20, lgg-2, casc-3, hmr-1, rsp-8, dhhc-1, ksr-1, cyk-4, hst-6, nsy-1, R04A9.7, vab-23,
mbk-2, snr-1, sel-12, pop-1, rsp-4, csk-1, mix-1, goa-1, mrg-1, ebax-1, hpl-1, pbrm-1, ceh-30, ccr-4, ceh-38, sys-1, rabr-1, ags-3, his-72, ain-1, epg-9, dpy-22, mdt-18, mnm-2, copz-1,
rsp-3, let-526, arf-1, cec-4, tsp-21, sam-4, ekl-4, daf-1, let-19, wnk-1, ceh-37, rsp-2, dpff-1, dpy-30, afd-1, pix-1, ergi-1, rnst-2, syd-2, rnp-7, spat-3, wdr-46, plr-1, cnt-2, ztf-11

Gene set: epidermal cell differentiation (GO:0009913)
